Diabetes Complications
Mus musculus, Rat Genome Database disease ontology annotations

Conditions or pathological processes associated with the disease of diabetes mellitus. Due to the impaired control of BLOOD GLUCOSE level in diabetic patients, pathological processes develop in numerous tissues and organs including the EYE, the KIDNEY, the BLOOD VESSELS, and the NERVE TISSUE.

Identifier: DOID:9002661
Synonyms: Complications of Diabetes Mellitus; Diabetes Complication; Diabetes Mellitus Complication; Diabetes Mellitus Complications; Diabetes-Related Complication; Diabetes-Related Complications
Parent terms: is a diabetes mellitus
Child terms with annotated genes: diabetic encephalopathy (8); diabetic angiopathy (209); diabetic cataract (1); diabetic ketoacidosis (9); Mauriac Syndrome (1); Diabetic Nephropathies (290); Fetal Macrosomia (11); Diabetic Cystopathy (3); Diabetic Cardiomyopathies (64); Diabetic Embryopathy (1); diabetic neuropathy (80)
Further genes annotated only to more specific terms: 465
Evidence codes: IMP mutant phenotype; ISO sequence orthology

Genes annotated directly (26):
- Abcc4 (ATP-binding cassette, sub-family C member 4): ISO from CTD PMID:29382564
- Akr1b1 (aldo-keto reductase family 1 member B): ISO from CTD PMID:25304492
- Aldh2 (aldehyde dehydrogenase 2, mitochondrial): ISO from CTD PMID:23500772
- Bdkrb1 (bradykinin receptor, beta 1): IMP PMID:20479236
- Bdkrb2 (bradykinin receptor, beta 2): IMP PMID:20479236
- Casp9 (caspase 9): treatment, ISO PMID:24252320
- Cyp2c55 (cytochrome P450, family 2, subfamily c, polypeptide 55): ISO PMID:15963101
- Cyp2c65 (cytochrome P450, family 2, subfamily c, polypeptide 65): ISO PMID:15963101
- Enpp1 (ectonucleotide pyrophosphatase/phosphodiesterase 1): ISO PMID:21282363
- Ghrl (ghrelin): ISO PMID:18025762
- Hdac4 (histone deacetylase 4): ISO from CTD PMID:35554780
- Hif1a (hypoxia inducible factor 1, alpha subunit): ISO from CTD PMID:26073000
- Hp (haptoglobin): ISO from CTD PMID:19769483
- Mir126a (microRNA 126a): ISO PMID:27696070
- Mir140 (microRNA 140): ISO from CTD PMID:32062618
- Mir26a-1 (microRNA 26a-1): ISO from CTD PMID:35554780
- Muc1 (mucin 1, transmembrane): ISO PMID:23977093
- Nr0b2 (nuclear receptor subfamily 0, group B, member 2): ISO from CTD PMID:29382564
- Pln (phospholamban): ISO PMID:23443767
- Pon1 (paraoxonase 1): ISO from CTD PMID:19003935
- Prkaa1 (protein kinase, AMP-activated, alpha 1 catalytic subunit): ISO PMID:21548839
- Slc10a2 (solute carrier family 10, member 2): ISO from CTD PMID:29382564
- Slc51a (solute carrier family 51, alpha subunit): ISO from CTD PMID:29382564
- Slc51b (solute carrier family 51, beta subunit): ISO from CTD PMID:29382564
- Slc9a1 (solute carrier family 9 (sodium/hydrogen exchanger), member 1): ISO PMID:18057998
- Vegfa (vascular endothelial growth factor A): ISO from CTD PMID:26073000

Shown not to apply (1):
- Glo1 (glyoxalase 1)
